Organism: Homo sapiens
Source: DSigDB
Evidence: PubChem bioassay activity

Targets (2):
- NR3C1 (nuclear receptor subfamily 3 group C member 1): Ratio Potency (uM) 0.00180536 uM; Potency 0.0019 uM
- AR (androgen receptor): Potency 0.0049 uM; Ratio Potency (uM) 0.00640565 uM; Potency 0.0078 uM

Compound: BETAMETHASONE VALERATE
